GO term: regulation of cardiac muscle cell action potential
Species: Mus musculus
Database: Gene Ontology annotations
Description: Any process that modulates the frequency, rate or extent of action potential creation, propagation or termination in a cardiac muscle cell. This typically occurs via modulation of the activity or expression of voltage-gated ion channels.
Identifier: GO:0098901
Parent terms: is a regulation of action potential
Regulates: regulates cardiac muscle cell action potential
Child terms with annotated genes: regulation of AV node cell action potential (4); regulation of bundle of His cell action potential (2); regulation of Purkinje myocyte action potential (1); regulation of SA node cell action potential (3); regulation of cardiac muscle cell action potential involved in regulation of contraction (7); regulation of atrial cardiac muscle cell action potential (4); regulation of ventricular cardiac muscle cell action potential (12)
Aspect: biological process
Evidence codes: IEA electronic annotation; IMP mutant phenotype; ISO sequence orthology; ISS sequence or structural similarity

Genes annotated directly (6):
- Calm2 (calmodulin 2): involved in, IEA
- Calm3 (calmodulin 3): involved in, ISS; IEA; ISO
- Tmem161b (transmembrane protein 161B): involved in, IMP PMID:33597309
- Calm1 (calmodulin 1): involved in, IEA; ISO
- Camk2d (calcium/calmodulin-dependent protein kinase II, delta): involved in, ISO
- Slc4a3 (solute carrier family 4 (anion exchanger), member 3): involved in, ISS; IEA; ISO

Further genes annotated to more specific terms (22):
- Dsp (desmoplakin)
- Trpm4 (transient receptor potential cation channel, subfamily M, member 4)
- Jup (junction plakoglobin)
- Tbx18 (T-box18)
- Fgf13 (fibroblast growth factor 13)
- Dsc2 (desmocollin 2)
- Ctnna3 (catenin alpha 3)
- Gja5 (gap junction protein, alpha 5)
- Atp2a2 (ATPase, Ca++ transporting, cardiac muscle, slow twitch 2)
- Akap9 (A kinase anchor protein 9)
- Cacna1c (calcium channel, voltage-dependent, L type, alpha 1C subunit)
- Dlg1 (discs large MAGUK scaffold protein 1)
- Hcn4 (hyperpolarization-activated, cyclic nucleotide-gated K+ 4)
- Ank2 (ankyrin 2, brain)
- Dsg2 (desmoglein 2)
- Ryr2 (ryanodine receptor 2, cardiac)
- Cxadr (coxsackie virus and adenovirus receptor)
- Pkp2 (plakophilin 2)
- Cav1 (caveolin 1, caveolae protein)
- Rangrf (RAN guanine nucleotide release factor)
- Bin1 (bridging integrator 1)
- Cav3 (caveolin 3)
